Organism: Sus scrofa
Source: Gene Ontology annotations
Aspect: cellular component
Evidence codes: IEA electronic annotation

Genes annotated directly (2):
- ATR (ATR serine/threonine kinase): part of, IEA
- ATRIP (ATR interacting protein): part of, IEA

GO term: ATR-ATRIP complex
A protein complex that contains the protein kinase ATR and ATR-interacting protein (ATRIP) and binds single-stranded DNA; ssDNA binding affinity is increased in the presence of replication protein A.
Identifier: GO:0070310
Parent terms: is a nuclear protein-containing complex
